Organism: Homo sapiens
Source: Rat Genome Database disease ontology annotations
Evidence codes: IAGP association of genotype and phenotype

Genes annotated directly (1):
- ERCC6 (ERCC excision repair 6, chromatin remodeling factor): IAGP from OMIM; IAGP from ClinVar PMID:10447254; IAGP from ClinVar PMID:10767341; 5 more

Disease: primary ovarian insufficiency 11
A primary ovarian insufficiency that is characterized by secondary amenorrhea and hypergonadotropic ovarian insufficiency, with elevated serum follicle-stimulating hormone levels before age 40 years and that has material basis in heterozygous mutation in the ERCC6 gene on chromosome 10q11.
Identifier: DOID:0080868
Synonyms: POF11; premature ovarian failure 11
Parent terms: is a autosomal dominant disease; is a primary ovarian insufficiency
